Relations of Homo sapiens SPATA24 in curated interaction databases, through Pathway Commons

SPATA24 interacts with BTBD1 (IntAct/BioGRID) [PMID 28514442, 33961781]; CALCOCO2 (IntAct/BioGRID) [PMID 25416956]; CAMK2D (IntAct/BioGRID) [PMID 21988832]; CDC37L1 (IntAct) [PMID 25036637]; CDR2 (IntAct/BioGRID) [PMID 28514442, 33961781]; CEP128 (IntAct/BioGRID) [PMID 26638075]; CEP135 (IntAct/BioGRID) [PMID 26638075]; CEP162 (IntAct/BioGRID) [PMID 26638075]; CEP63 (IntAct/BioGRID) [PMID 26638075]; CEP72 (IntAct/BioGRID) [PMID 25416956, 28514442, 33961781]; CTNNBIP1 (IntAct/BioGRID) [PMID 32296183]; CYSRT1 (IntAct/BioGRID) [PMID 32296183]; DCAF17 (IntAct/BioGRID) [PMID 28514442, 33961781]; DCAF5 (IntAct/BioGRID) [PMID 28514442]; DES (BioGRID) [PMID 33961781]; DHPS (IntAct/BioGRID) [PMID 28514442]; DMWD (IntAct) [PMID 32814053]; EFEMP2 (IntAct/BioGRID) [PMID 32296183]; EHD2 (IntAct/BioGRID) [PMID 21988832]; FGFR3 (IntAct) [PMID 32814053]; FLOT2 (IntAct/BioGRID) [PMID 21988832]; GGPS1 (IntAct/BioGRID) [PMID 28514442, 33961781]; GRPEL1 (IntAct/BioGRID) [PMID 28514442, 33961781]; GSN (IntAct) [PMID 32814053]; H1-2 (IntAct/BioGRID) [PMID 30021884].
SPATA24 interacts with HRAS (IntAct) [PMID 32814053]; IQCB1 (IntAct/BioGRID) [PMID 21565611]; ISCA1 (IntAct/BioGRID) [PMID 28514442]; KDM1A (IntAct/BioGRID) [PMID 23455924]; KRT31 (IntAct/BioGRID) [PMID 25416956]; KRT40 (IntAct/BioGRID) [PMID 25416956]; KRTAP10-1 (BioGRID) [PMID 32296183]; KRTAP10-7 (IntAct/BioGRID) [PMID 32296183]; KRTAP10-8 (IntAct/BioGRID) [PMID 32296183]; KRTAP4-2 (IntAct/BioGRID) [PMID 25416956]; LCA5 (IntAct/BioGRID) [PMID 26638075]; LRRK2 (IntAct) [PMID 24947832]; LZTS2 (IntAct/BioGRID) [PMID 25416956]; MAT2A (IntAct) [PMID 32814053]; MDFI (IntAct/BioGRID) [PMID 32296183]; MID2 (IntAct/BioGRID) [PMID 25416956]; NBPF19 (BioGRID) [PMID 32296183]; NDC80 (BioGRID) [PMID 34079125]; NOTCH2NLA (BioGRID) [PMID 32296183]; NOTCH2NLC (IntAct) [PMID 32296183]; ODF2 (IntAct/BioGRID) [PMID 26638075]; OIP5 (IntAct/BioGRID) [PMID 32296183]; PCM1 (IntAct/BioGRID) [PMID 26638075, 34079125]; PIAS4 (IntAct) [PMID 32814053]; PITRM1 (BioGRID) [PMID 33961781].
SPATA24 interacts with PLEKHF2 (IntAct/BioGRID) [PMID 32296183]; PM20D2 (BioGRID) [PMID 33961781]; PTAFR (IntAct/BioGRID) [PMID 21988832]; RBM26 (IntAct/BioGRID) [PMID 28514442]; RET (BioGRID) [PMID 26638075, 34079125]; SPRED1 (IntAct) [PMID 32814053]; STXBP2 (IntAct/BioGRID) [PMID 28514442, 33961781]; SUV39H1 (IntAct/BioGRID) [PMID 23455924]; THNSL1 (IntAct/BioGRID) [PMID 28514442, 33961781]; TRIM9 (IntAct/BioGRID) [PMID 28514442, 33961781]; TSC1 (IntAct) [PMID 32814053]; UBQLN1 (IntAct) [PMID 32814053]; UBR1 (IntAct/BioGRID) [PMID 28514442, 33961781].